Organism: Homo sapiens
Source: Enrichr library DisGeNET
Set type: genes associated with a disease
Resource: https://www.disgenet.org

Genes (26):
AK2, ARVCF, ATM, CELF2, COMT, DCLRE1C, DGCR2, EPG5, FRAS1, FREM2, G6PC3, GP1BB, GRIP1, HIRA, IL2RG, JMJD1C, NEK9, NSMCE3, PEX5, RAG1, RAG2, RORC, RREB1, SEC24C, TBX1,
UFD1

Gene list: Congenital hypoplasia of thymus
